CUT catabolic process
Bos taurus, Gene Ontology annotations

The chemical reactions and pathways resulting in the breakdown of cryptic unstable transcripts (CUTs).

Identifier: GO:0071034
Synonyms: cryptic unstable transcript catabolic process
Parent terms: is a RNA catabolic process
Child terms with annotated genes: nuclear polyadenylation-dependent CUT catabolic process (1)
Aspect: biological process
Evidence codes: IBA biological aspect of ancestor; IEA electronic annotation

Genes annotated directly (4):
- DIS3 (DIS3 homolog, exosome endoribonuclease and 3'-5' exoribonuclease): involved in, IEA
- EXOSC3 (exosome component 3): involved in, IBA; IEA
- EXOSC2 (exosome component 2): involved in, IBA
- EXOSC10 (exosome component 10): involved in, IEA

Further genes annotated to more specific terms (1):
ZCCHC7
